Gene set: HS936T
Species: Homo sapiens
Database: Harmonizome dataset DepMap CRISPR Gene Dependency
Description: Melanoma cell line (Cancer Dependency Map)
Link: https://depmap.org/portal/cell_line/ACH-000801
Set type: cell line
Association: gene-cell line associations by sensitivity of cell line to gene knockdown
Measurement: relative cell proliferation

Genes (675):
SPTY2D1, BEND7, CD84, OR6C68, GRAMD1A, TTLL2, CCL3, ZNF146, MC1R, SSX2IP, OR2G2, KRTAP1-4, LHX2, GUCY1B1, BCORL1, CDH3, MAP2, GSR, CT55, OR4K5, TEX22, PHLPP1, SLC1A1, TMEM247, NADK2,
PRRT1, CALD1, IRAK3, OR52N2, TRIM4, OR4D11, IVL, RUNX3, MCCC1, MATK, CACNG6, ZNF829, ZNF670, NRGN, RBFOX1, DYSF, MNDA, TPP2, PCDHAC1, ZNRF1, ADI1, CAMK2N1, OSCAR, OR52A5, PRAMEF14,
MEOX2, UGT3A2, GHRL, RGS3, FTMT, OR7A5, OR13C2, ATP8B4, MAGEC2, CCNI2, GRPR, MLANA, GPR12, SMCP, OCIAD2, TIGD7, SCN4B, KLK12, OR2D3, AKAP7, TNC, FUT6, PBX4, CFAP97, ZNF835,
ATAD3C, BMP4, SESN1, ING5, PCDHB11, CD34, ZDHHC1, GPR174, CRP, PTGS1, ZNF320, SAMD4A, RNF38, SAP30L, ZNF99, PDCD1, TMEM86B, FAM174C, OR5K1, PIH1D1, CBX3, TLR1, HSF2BP, REG3G, IMPACT,
ARHGAP32, CLEC12B, CRTC3, ZNF280C, GIPC1, MED13, TMEM200C, SRM, KIF2B, FOXB1, OAS3, GRAMD4, NPR2, OR6K3, NIPAL1, FMO2, APOLD1, ZNF808, CRTC2, HNRNPAB, PAPPA2, SYCN, MALT1, ARNT, MAP4K1,
CNST, CD1E, CALHM1, CYREN, OR52L1, ANKRD13B, ARHGEF1, SERTAD1, LY86, TFG, HDC, TCHHL1, ALPL, IPO4, CLCA1, CST11, SKAP2, SPANXB1, ASF1A, PRKN, SPINT3, OR10A2, CUTA, CACNG1, TMEM175,
TSPO, HMGB4, YBX3, ZSCAN21, OR7G1, ZWILCH, PYDC1, MAFF, THSD4, PGPEP1, WNT3, WDR35, TFE3, ADCY6, BSG, ZNF563, ZNF701, GLT8D2, KLK7, CCKBR, ZNF740, OR7G3, GID8, CCDC74B, PTPRD,
ERICH6B, PWWP2B, LRRN4, ITM2A, ANAPC16, OR5W2, OLFM2, PRR11, ZNF354C, POU5F1, FAXC, STC2, SLC47A1, MTNR1B, DNAJC13, KRTAP19-5, SDCCAG8, MITF, ENTPD6, BRAF, MVP, NRAS, PML, ZNF483, DCC,
HHAT, NRSN2, CHST5, ATP6V0A1, GPD1, COL23A1, OR8B2, FMO1, KRT79, MTERF2, BBOX1, POR, BMP3, SLC34A1, RAF1, KIR2DL1, FAM124A, MCMDC2, GNPNAT1, MARCKS, GRHPR, CNOT4, CDC42EP1, FYCO1, OR4A5,
SELENON, SYP, FAM107A, HSPA2, SP5, HRH4, LONRF2, DGKH, CLVS2, AGMO, SPAG6, C10orf120, C6, CELA3A, MS4A4A, TMEM54, NFE2L1, BMP2, TTC14, VAX1, PSG4, SPNS2, CALCRL, PCDHA7, TAP2,
SALL3, KCNH3, ZNF836, CIC, ADD2, OR2B3, PLXNA4, BPI, NR3C2, HAPLN3, GGT5, SOX10, PLEKHH2, NKX2-2, ANKRD18A, FCRL4, PLA2G4A, ALB, SVOPL, ST6GALNAC4, ZP2, UBE2D4, TAF3, MSS51, GYG2,
STMP1, NAT2, NCKIPSD, PSME4, KHDRBS2, NAV2, SLC45A4, DENND1C, OR56A1, CYP7B1, CHST3, TP53TG5, MINDY3, BANF2, SLAIN2, TMEM222, GP2, FCHO2, KNDC1, CYP4F2, STARD5, CYP1B1, PPCDC, VMO1, CYP4F12,
CALM3, POU4F3, CEP104, TMEM101, CXCL5, DSCAML1, SCARA5, ERLIN2, ODF4, MARCHF8, ZFHX3, SCAPER, ARID4B, THEM4, ZNF654, ASNS, PAGR1, ZNF879, ALG12, GPLD1, LRRC58, RGS13, TLR7, MED13L, EID1,
ZNF679, ETV3, DIO1, KRTAP4-9, KCNJ14, ZNF865, DACT3, FGF23, AMOT, ETV5, SCCPDH, CNOT6L, VWA2, HSPB3, HOOK1, TMEM60, IGFL2, GPR158, AZIN1, CYB5R2, RAB5B, AIPL1, KRTAP10-3, SV2B, SACK1E,
MYPN, FOXQ1, TFAP2A, LHB, SYDE2, MALL, TSTD1, GRK6, OR51T1, NPL, CFAP95, DET1, OR5P2, DPCD, MAP2K7, CD22, TMCC2, LONRF3, CGNL1, FBXO7, NALCN, GTSE1, PTPN13, RS1, FBXW10B,
KAT7, ADGRL2, EMC2, ZFPM2, TMEM200B, VDAC2, ATP7A, COP1, PRKD1, ZBTB1, SLC4A11, KYAT3, ATG3, PCGF2, ATXN7L3, LCA5L, IL12RB1, WIZ, ASXL1, MUC5B, ELOA, MINAR1, SOX5, ANK2, TAAR5,
ALDH16A1, IFNW1, FUCA2, GRIA1, ACTR5, NOL3, CMKLR1, CASP14, SLC16A1, EDARADD, FLOT2, ZCCHC13, TGFB2, TRIM7, TENT5B, N4BP1, TRIM16, BTN1A1, CCDC8, FCRLA, CMKLR2, ZNF630, PRKAG3, SYT11, RDH12,
ZBTB43, H1-1, CYLD, NR6A1, CBFB, APOBEC3H, ZNF418, DZIP1, MFSD2B, SHOC2, MICAL3, GOLGA6D, OR51A7, OR1D5, KRT12, TCERG1L, NSUN2, FGF5, MIDN, OR52B6, DUSP4, CHIA, AGA, SNAI2, TACR2,
IL23A, CD247, RBM15, DNAH7, NFAT5, CXCL6, CXCL9, CENPF, SLC35A2, RHBDD3, TRAPPC2L, DLGAP2, SHOC1, CTNND1, GOT1, PHETA2, PAXIP1, ZMYM4, TRDMT1, PPARGC1A, PECR, C3orf22, ARHGAP11A, PHLDB1, SNAP47,
CEND1, CPT1C, CYP4F11, TCEA2, POC1A, BSDC1, CD209, RFFL, HSF4, USP18, TET2, KLK9, TXNDC12, RESF1, GPR135, HTR2A, FRK, KEAP1, GLS, SLC18A3, OR2L2, MKI67, DNER, MSANTD1, CLDN23,
PPP2R2A, CYP26B1, ADAT2, CTSW, SRRM4, PAK4, ZEB2, ZNF154, SOHLH1, SYT7, CCIN, CCNE1, PHF11, ATP5MGL, OR5D16, AGBL4, MAPK1, MMP9, EFEMP1, CPB1, SERPINF1, EPHA10, FAM181A, CSPG5, ATMIN,
LRRC32, PRKD2, MED15, PAFAH2, OR4N5, CPT1B, TDRKH, DYNLT1, CLEC7A, MMUT, SSNA1, FOXE3, SNX20, BCLAF3, R3HDM4, OTUD5, VPS29, SH2B1, GOT2, NUDT14, NR5A1, DMKN, APLN, CCL14, ERCC6L,
TSC2, SULT1A1, CYTH2, UBE2Q1, OR5V1, SLC5A12, VWDE, SHROOM3, KRABD5, TXNDC17, NEK2, AKAP9, PCDHGA12, ADRM1, CARF, SLC17A2, SAYSD1, SLCO3A1, LOXL4, OR4F6, NTNG1, LRRC36, UVRAG, PRR19, OR2M2,
ZNF554, ZFP1, IFITM10, CUX2, MCEE, SMDT1, SPIC, KLHL27, CCDC172, HFE, CDKN3, RARA, KLK6, KRTAP3-2, PRG2, LRGUK, KIF20B, MANSC1, TBX15, KRTAP1-5, VPS8, SETD1B, FAM81B, RASA4B, COL5A2,
AFG1L, GUSB, OR13C3, AHR, ATF7IP2, KAT6A, TRIM62, SMLR1, EPSTI1, HEG1, MNMIP1, DTNB, EHMT1, THNSL2, OR8D4, PROB1, MARCHF7, CENPQ, THPO, NKX6-2, BEND4, GDPD5, ALS2, NIPBL, MAP3K10,
PCDH9, BHLHA15, H3-3B, CNKSR1, TAF5L, FSCB, KIF3A, PRND, C1orf216, ITPK1, CISD3, DEFB113, GPR151, TRPC4, ARID1A, PRSS27, VPS13C, H1-2, FAM171A2, UGP2, CKB, ISLR2, ZNF236, ZNF699, ERMAP,
ZNF70, ADGRA1, XPA, PPP3R2, VWA5B2, COL10A1, ZNF235, MEFV, FOXP2, OR1Q1, PLEKHA5, STARD13, IZUMO2, COL7A1, SGTA, ILK, LYZL6, CCDC47, GPA33, EDA, OMA1, CHD8, P3H2, POGZ, ITIH1
